# YY2 (YY2 transcription factor)

Organism: Homo sapiens
Source: ChEA3 tissue library, osteoblast
Content: genes co-expressed with the factor in samples of this tissue

Co-expressed genes (300):
MTPN, MBTPS2, PAFAH1B1, SYPL1, C22orf23, OCRL, NAP1L3, VKORC1L1, ELMOD2, RAB14, CCDC47, RAB6A, SEC63, FAR1, KDM1B, GPR107, KIAA0232, ATRN, MAP9, RNF6, AMMECR1L, MAP4K5, YWHAG, UTP14C, WDR41,
AC069282.6, CLCN3, ZMYND11, CEP290, TFCP2, TMX3, CALU, ATP6AP2, GOLIM4, MMGT1, NEMF, FKTN, TM9SF3, ZNF542P, CAMSAP2, PTPN21, MAPK1, TMEM267, PSAT1, TMEM167B, SYNJ1, MTF1, PDPK1, ATL1, UBA5,
KLF6, DGKI, KLHL20, PICALM, KIF1B, PRKACB, ELP1, CLOCK, TOR1B, ENTPD5, ZMPSTE24, JKAMP, ZNF41, HGSNAT, GARS1, WDR47, PRDM2, SBDS, ATP11A, ANXA1, PAK2, MTMR9, GNPDA2, MBLAC2, AKAP11,
OTUD4, BACE1, ZNF582, ARFIP1, RP4-756H11.5, VCPKMT, AZIN1, ZNF25, ADSS2, SEC24D, RHBDD1, SH3GLB1, KPNA3, ALG6, FAM3C, BMPR2, ABCB10, ANO6, EIF4E3, MSANTD3-TMEFF1, REEP5, TMEM168, FOXJ2, PTP4A1, NARS1,
KLHDC10, AIDA, SLC9A6, ZDHHC21, KRAS, ASNS, BPGM, PGM3, SLAIN2, CCIN, TMED10, ATF7, PJA2, ARL2BP, ZDHHC5, ALKBH8, BBS7, SLC35B3, USP7, UBQLN2, CLIP1, STX2, JAM3, ALDH1L2, JRKL,
SEC24B, EDEM3, PREPL, DLGAP4, TRPA1, HSPA5, TMEM181, ZNF146, ITFG1, POFUT1, CSGALNACT2, CDH13, OCLM, FPGT, CCNY, HIVEP1, PPP3CB, RNF14, DSTNP1, ACTR2, PDIK1L, RWDD4, EPRS1, RALGAPB, SLC36A1,
LMLN, ZNF155, DNAJC3, ZNF449, KMT5B, PYROXD1, C21orf140, TGOLN2, SEL1L, TMEM254, ZNF433, GSPT2, ARPC5, ACVR1, ZFR, VN1R83P, FAM133A, DPY19L3, SLC16A9, CLCC1, LATS1, ZFP28, IPO8, ZFP69, MAN2A1,
NKAPL, WIPF2, BICD1, ZHX1, EXOC1, HOMER1, DPY19L2P5, IARS2, THNSL1, NFE2L1, GLYAT, RP4-657E11.10, FCF1P2, MINDY3, GNAQ, ODR4, CDK6, ANO10, DPY19L1, CAMKK2, MOB1B, SMURF2, PEA15, ZNF287, LPGAT1,
CMPK1, PABIR1, ZNF502, ICMT, RAB18, PPP2R5E, ZNF569, RAB10, IFNAR1, FKBP14, TMEM117, METTL4, HIPK1, SLC38A1, IPO13, MFAP3, FHIP2A, ZFP69B, PUM2, USP12, YAP1, SACM1L, UBLCP1, TLR1, NCBP2,
HS2ST1, NEK1, DNAJC10, LRP12, CALD1, STK39, C8orf48, ZNF700, NFYA, GMCL1, SGCB, VAMP3, NAV1, SCYL2, RAD17, YME1L1, WWP1, RTN4, PABPC5, CDC73, SGMS2, IGLV5-52, INHBA, CCN2, MFSD1,
EXOC5, STK17A, CPEB2, LCA5L, HEATR5A, GALNT2, IBTK, SPRYD3, TM9SF2, LMBRD2, RDX, EXTL2, AGL, FBXO11, SMG7, ARMCX2, MTDH, PCDHGA2, VPS36, XYLT1, ABHD13, SIPA1L1, COG5, NECTIN3, ZNF137P,
AKT3, TMEM17, NPTN, ZNF34, TMEM87A, COPZ2, ADAMTS2, CUL3, SLC37A3, XPOT, MAGT1, PPP2CB, CTTNBP2NL, ROCK2, LANCL3, SLC39A6, PPP3R1, RELCH, CD58, MYO5A, UPRT, RNF170, KLHL9, PARVA, PEG3
